Organism: Mus musculus
Source: Gene Ontology annotations
Aspect: biological process
Evidence codes: IEA electronic annotation; ISO sequence orthology

Genes annotated directly (4):
- Akt1 (Akt serine/threonine kinase 1): involved in, IEA; ISO
- Akt2 (Akt serine/threonine kinase 2): involved in, IEA; ISO
- Irs2 (insulin receptor substrate 2): involved in, IEA; ISO
- Thbs1 (thrombospondin 1): involved in, ISO

GO term: negative regulation of long-chain fatty acid import across plasma membrane
Any process that decreases the rate, frequency or extent of plasma membrane long-chain fatty acid transport. Plasma membrane long-chain fatty acid transport is the directed movement of long-chain fatty acids across the plasma membrane.
Identifier: GO:0010748
Synonyms: negative regulation of plasma membrane long-chain fatty acid transport
Parent terms: is a regulation of long-chain fatty acid import across plasma membrane; is a negative regulation of transmembrane transport; is a negative regulation of long-chain fatty acid import into cell
Regulates: negatively regulates long-chain fatty acid import across plasma membrane
